microRNA set: UUCUCUC
Species: Mus musculus
Database: miEAA, miRBase Seed family mature

microRNAs (1):
mmu-miR-6896-3p
